microRNA set: AUCAUGU
Species: Arabidopsis thaliana
Database: miEAA, miRBase Seed family mature

microRNAs (1):
ath-miR167a-3p
